ADGRG3 IDG GPCR ARCHS4 coexpression
Homo sapiens, Enrichr library ARCHS4 IDG Coexp

Set type: genes whose expression correlates most with the named gene across public RNA-seq samples
Resource: http://amp.pharm.mssm.edu/archs4

Genes (299):
ABCA7 ABTB1 AC018755.18 AC138035.3 ACSL1 ADAM8 ADGRE1 ADGRE2 ADGRE3 ADGRE5 AKNA ALOX5 ALOX5AP ALPL AMPD2 ANKRD13D AOAH AP5B1 APBB1IP APOBEC3A AQP9 ARAP1 ARAP3 ARHGAP25 ARHGAP27
ARHGAP30 ARHGAP4 ARHGAP45 ARHGAP9 ARHGEF1 ARRB2 ATG16L2 B3GNT8 BCL6 BST1 C10orf105 C11orf21 C19orf38 C5AR1 CCDC88B CCR3 CD300A CD300LB CDA CDC42SE1 CEACAM3 CEACAM4 CFP CHST15 CLEC12A
CLEC12B CLEC4D CLEC4E CLEC7A CORO1A COTL1 CPPED1 CR1 CSF2RB CSF3R CSK CTD-3088G3.8 CTD-3214H19.16 CTDSP1 CTSS CXCR1 CXCR2 CYBC1 CYP4F3 CYTH4 DEF6 DENND3 DHX34 DOK3 DPEP2
DYSF EFHD2 EVI2B FAM157A FCGR1BP FCGR3A FCGR3B FCN1 FFAR2 FGD3 FGR FKBP8 FLOT2 FMNL1 FOLR3 FPR2 FRAT1 FRAT2 GCA GIMAP8 GLIPR2 GLT1D1 GMIP GNAI2 GPBAR1
GPSM3 GRK2 GRK6 HBA2 HCAR2 HCG27 HCK HCLS1 HK3 HLA-A HLA-B HLA-C HLA-E HRH2 ICAM3 IFITM2 IL17RA IL1R2 IL6R IMPDH1 IRF1 ITGAM ITGAX ITGB2 ITM2B
JAK3 JAML KCNE3 KDM6B LAPTM5 LCP1 LFNG LILRA1 LILRA2 LILRA5 LILRA6 LILRB2 LILRB3 LIMD2 LIMK2 LITAF LLNLF-173C4.2 LLNLF-176F2.1 LPAR2 LRCH4 LRP10 LRRC25 LSP1 LST1 LYN
MAP3K3 MBOAT7 MCEMP1 MCL1 MED25 MEFV MEGF9 MMP25 MNDA MOB3A MSRB1 MX2 MXD1 MYD88 MYO1F NADK NBEAL2 NCF1 NCF1B NCF1C NCF2 NCF4 NFAM1 NIBAN1 NLRC4
NLRP12 NLRP6 NOD2 NTNG2 OR52K3P OSCAR OXER1 P2RY13 PADI4 PARVG PGLYRP1 PHC2 PHOSPHO1 PIK3CD PILRA PLBD1 PLCB2 PLXNC1 PPM1F PPM1M PPP1R18 PREX1 PRKCD PRKD2 PRMT2IP
PROK2 PSTPIP1 PTAFR PTPN6 PXN R3HDM4 RAB24 RAB43 RAC2 RARA RASGRP4 RASSF2 RASSF3 RASSF5 RELT RGS14 RGS19 RGS2 RHOG RIN3 RIPOR2 RNF149 RNF166 RNPEPL1 RP11-120K18.3
RP11-206L10.2 RP11-34P13.15 RP11-34P13.16 RP4-669L17.8 RPS6KA1 S100A12 S100A8 S100A9 S1PR4 SAP25 SBNO2 SECTM1 SELL SELPLG SEMA4D SH3BP2 SHKBP1 SIGLEC10 SIGLEC14 SIGLEC5 SIGLEC9 SIPA1 SIRPB1 SIRPB2 SLC11A1
SLC12A9 SLC45A4 SLC46A2 SLC6A6 SMAP2 SPI1 SSH2 STAT5B STAT6 STK40 STX11 STXBP2 TBC1D10C TCIRG1 TECPR2 TFEB TGFB1 THEMIS2 TLR1 TLR2 TLR4 TLR6 TLR8 TMEM154 TMEM71
TNFRSF10C TNFRSF1A TNFRSF1B TRANK1 TRAPPC14 TREM1 TREML2 TREML3P TRIM25 TXNIP TYK2 TYROBP UNC13D VASP VNN2 VSIR WAS WIPF1 XPO6 YPEL3 ZBTB7B ZDHHC18 ZNF467 ZYX
